SIRT3 (Homo sapiens): relations recorded in MSigDB transcription factor motif sets

SIRT3 has its expression controlled by ELK1; ETS1; ETV7; GABPA; GABPB1; GABPB2; KAT2B.